endometrial small cell carcinoma
Homo sapiens, Harmonizome dataset DISEASES Text-mining Gene-Disease Association Evidence Scores

Set type: disease
Association: gene-disease associations from automated text-mining of biomedical literature
Measurement: association by text-mining

Genes (7):
ENO2, SYP, PTPRC, PDGFRA, NCAM1, SMUG1, AFP
